Organism: Homo sapiens
Source: Harmonizome dataset COMPARTMENTS Text-mining Protein Localization Evidence Scores
Set type: cellular component
Association: protein-cellular component associations from automated text-mining of biomedical literature
Measurement: association by text-mining

Genes (347):
TTN, TNNT2, TNNI3, TPM1, NEB, MYBPC3, MYOM2, MYOT, MYH6, DNAH8, MB, MYBPC2, OBSCN, LDB3, MYH7, FLNC, CSRP3, DMD, VCL, MYL2, CAPN3, MYOZ1, CRYAB, CAST, MYPN,
NEBL, ACTN2, MYL3, MYOZ2, TCAP, TNNI1, MYOM1, FABP3, CKM, TPM2, NPPB, NPPA, CAPN2, ANKRD1, ANKRD2, SYNM, TPM3, PDLIM3, PYGB, PYGL, MYBPC1, PYGM, ACTC1, TRIM63, BAG3,
CASQ2, PRKAG2, PLN, MGAM, MYOD1, GATA4, CASQ1, HSPB2, UNC45B, DES, CALM1, CALM3, CALM2, GSN, PIK3C2A, MYOG, MYLK, MYL12A, CMYA5, FBXO32, FHL2, RYR1, FN1, NRAP, DYSF,
CTNS, ANK1, PFKM, TMOD1, TNNT3, GJA1, PKLR, TMOD4, TRIM32, MSTN, CAV3, CRP, PKM, CFL2, ACTA1, SMYD1, DAG1, TNNI2, PNMA2, MEF2C, TRIM55, PVALB, ACTG1, DNM2, PALLD,
GFAP, CTSS, TBX5, CKMT2, TLN2, CKB, MYL1, C16orf82, FHL1, SRF, MYBPH, S100A1, FKTN, OBSL1, CSN1S1, CS, CDH2, MYOZ3, ALB, CACNA1S, ENO3, RBM20, TNNT1, CKMT1B, SELENON,
RBM24, MYOM3, TPM4, MEF2A, INS, TRIM54, ACHE, EDN1, QDPR, PIGM, ATP2A2, RYR2, CAVIN4, CAPZB, SPTB, TRDN, TMBIM4, DMPK, CKMT1A, MYH3, ALPK3, PDE5A, IGF1, FHOD3, SYNPO2,
FKRP, GOT2, GAPDH, PGAM2, XIRP1, PARVB, LCN2, ITGA2B, LIMS2, ANKRD23, CALD1, MYF6, SGCD, ACE, MYH1, LIMS3, NCKIPSD, JPH2, BPGM, SOD2, PGAM1, CAPZA3, YIPF1, STAC3, PXN,
CCDC9B, TCEA3, SIMC1, BAG1, MYOCD, MIR22, XIRP2, CAPZA2, MYEF2, MMP10, NEXN, CTAG2, BBOX1, AK1, MEF2D, CASP3, ILK, IKZF3, HSPB3, PAPPA, MESP1, GDF15, FBXL22, HAND2, LMNA,
LRTM1, ANK2, SMYD5, CALR3, BAG2, SMYD4, TLN1, ATP11A, CA3, MLC1, PDLIM5, RDH11, MYL5, CAT, MYL6B, SRC, MYF5, LRRC39, SRI, TCF15, TAFAZZIN, BCHE, SMYD2, FTL, ZYX,
MTM1, FTH1, FEN1, BIN1, AKT1, RIPK4, GPX5, RCAN1, NBR1, DCTN4, GPX4, STYXL2, ACP3, CNBP, CTSB, CST3, GPX1, MMP2, KCTD6, GPBP1, LMOD3, LGALS3, DUSP29, ACTB, AMPD1,
APOLD1, CAMK2D, HSP90AA1, ADM, NOS1, POMK, ATE1, PAX7, MYH2, ANK3, HK1, LRRC10, IGFN1, SORBS1, TNNC1, FMN1, RAVER1, BMP10, FRG1, FLNA, SHC2, LAMP2, PRKD1, ITGB1, PFDN4,
SORBS2, REN, SLC4A1, SGCG, SLC8A1, INMT, TYRO3, UTRN, FBP1, ZFPM1, ATP12A, AHNAK2, ATP4A, CTSD, TUBE1, GOT1, FERMT2, DST, ROCK1P1, NEURL1, TXLNB, CAND2, NDUFB8, FILIP1L, HAND1,
CTSL, TMEFF2, EPB41L1, GATA6, MTOR, NFATC4, PARVA, DSP, MYH8, C1QTNF3, ITPA, CAPNS1, CAMK2G, ROCK1, CAMK2B, BCO2, LAMA2, GNE, EMD, TRIM72, ALPP, ALDOC, ALPG, RCAN3, AHNAK,
ALPL, AKAP1, NEURL2, NOS3, HES3, LMCD1, FOXO3, HSPB7, DHX40, GLB1, CAPN1, NES, PTK2, GMEB1, ELP1, ENHO, CD40LG, USP13, GAA, VPREB1, YIPF2, CRIP3

Gene set: myofibril
The contractile element of skeletal and cardiac muscle; a long, highly organized bundle of actin, myosin, and other proteins that contracts by a sliding filament mechanism. (Gene Ontology, GO_0030016)
